# Skf-77434

Organism: Homo sapiens
Source: DSigDB
Evidence: PubChem bioassay activity

Targets (2):
- EHMT2 (euchromatic histone lysine methyltransferase 2): Potency 10.0 uM
- DRD1 (dopamine receptor D1): Potency 0.0073 uM; Potency 0.1 uM
